# congenital disorder of glycosylation type IIp

Organism: Xenopus laevis
Source: Alliance of Genome Resources disease annotations
Evidence codes: IEA electronic annotation

A congenital disorder of glycosylation type II that has material basis in an autosomal recessive mutation of the TMEM199 gene on chromosome 17q11.2.

Associated genes (1):
- vma12.L (vacuolar ATPase assembly factor VMA12 L homeolog): implicated via orthology, IEA based on VMA12 (Hsa)

Identifier: DOID:0070268
Synonyms: carbohydrate deficient glycoprotein syndrome type IIp; CDG2P; CDG IIp; CDGIIp; CDG syndrome type IIp; congenital disorder of glycosylation type 2P
Parent terms: is a congenital disorder of glycosylation type II; is a autosomal recessive disease
